FAR/SIN/STRIPAK complex
Homo sapiens, miEAA, miRPathDB GO Cellular component mature

microRNAs (2):
hsa-miR-155-5p, hsa-miR-342-3p
